# response to salt stress (GO:0009651)

Organism: Homo sapiens
Source: miEAA, GO Annotations indirect mature

microRNAs (18):
- hsa-miR-130a-3p
- hsa-miR-3143
- hsa-miR-501-3p
- hsa-miR-6793-3p
- hsa-miR-34a-5p
- hsa-miR-4803
- hsa-miR-17-5p
- hsa-miR-203a-3p
- hsa-miR-24-3p
- hsa-miR-452-5p
- hsa-miR-502-3p
- hsa-miR-19a-3p
- hsa-miR-302c-5p
- hsa-miR-187-3p
- hsa-miR-106a-3p
- hsa-miR-125b-5p
- hsa-miR-302f
- hsa-miR-143-3p
